Relations of Homo sapiens KRTAP4-12 in curated interaction databases, through Pathway Commons

KRTAP4-12 interacts with ADAM12 (IntAct/BioGRID) [PMID 32296183]; ADAMTSL4 (IntAct/BioGRID/HPRD) [PMID 16189514, 25416956]; ALPP (IntAct/BioGRID) [PMID 25416956]; ANKRD44 (IntAct) [PMID 25416956]; AQP1 (IntAct/BioGRID/HPRD) [PMID 16189514]; ATG12 (IntAct/BioGRID/HPRD) [PMID 16189514]; ATN1 (IntAct/BioGRID/HPRD) [PMID 16713569]; AXIN1 (IntAct/BioGRID) [PMID 26871637]; BAG4 (IntAct/BioGRID) [PMID 32296183]; BAHD1 (IntAct/BioGRID/HPRD) [PMID 16189514]; BEX2 (IntAct/BioGRID/HPRD) [PMID 16189514]; C10orf62 (IntAct/BioGRID/HPRD) [PMID 16189514]; CATSPER1 (IntAct/BioGRID/HPRD) [PMID 16189514, 25416956, 32296183]; CBX2 (IntAct/BioGRID/HPRD) [PMID 16189514]; CCDC116 (IntAct/BioGRID/HPRD) [PMID 16189514]; CCDC185 (IntAct/BioGRID/HPRD) [PMID 16189514]; CCNK (IntAct/BioGRID) [PMID 16189514]; CDC42EP1 (IntAct/BioGRID/HPRD) [PMID 16189514]; CDX2 (IntAct/BioGRID) [PMID 32296183]; CEBPZ (HPRD) [PMID 16189514]; CHCHD3 (IntAct/BioGRID/HPRD) [PMID 16189514]; CHIC2 (IntAct/BioGRID/HPRD) [PMID 16189514]; CHRD (IntAct/BioGRID) [PMID 32296183]; CLCNKA (IntAct/BioGRID) [PMID 32296183]; CLDN2 (IntAct/BioGRID/HPRD) [PMID 16189514].
KRTAP4-12 interacts with CNNM3 (IntAct/BioGRID/HPRD) [PMID 16189514]; CNTFR (IntAct/BioGRID/HPRD) [PMID 16189514]; COL8A1 (IntAct/BioGRID/HPRD) [PMID 16189514]; CRCT1 (IntAct/BioGRID) [PMID 25416956, 31515488, 32296183]; CREB5 (IntAct/BioGRID) [PMID 25416956, 32296183]; CRY1 (IntAct/BioGRID/HPRD) [PMID 16189514]; CYSRT1 (IntAct/BioGRID) [PMID 32296183]; DBF4B (IntAct/BioGRID/HPRD) [PMID 16189514]; DLK2 (IntAct/BioGRID/HPRD) [PMID 16189514]; DPP3 (HPRD) [PMID 16189514]; EIF4E2 (IntAct/BioGRID/HPRD) [PMID 16189514]; ELOA2 (IntAct/BioGRID/HPRD) [PMID 16189514]; FAM107A (IntAct/BioGRID/HPRD) [PMID 16189514]; FAM27E3 (BioGRID) [PMID 16189514]; FAM76B (IntAct/BioGRID) [PMID 16189514]; FBXL18 (IntAct/BioGRID/HPRD) [PMID 16189514]; FBXO34 (IntAct/BioGRID) [PMID 32296183]; FBXW5 (IntAct/BioGRID) [PMID 16189514]; FCHO1 (IntAct/BioGRID) [PMID 32296183]; FUCA2 (IntAct/BioGRID) [PMID 32296183]; GLRX3 (IntAct/BioGRID) [PMID 16189514, 25416956, 32296183]; GNE (IntAct/BioGRID) [PMID 25416956]; GPATCH2L (IntAct/BioGRID) [PMID 25416956]; GPRIN2 (IntAct/BioGRID/HPRD) [PMID 16189514]; GRAP2 (IntAct/BioGRID/HPRD) [PMID 16189514].
KRTAP4-12 interacts with HHEX (IntAct/BioGRID/HPRD) [PMID 16189514]; HOXA1 (IntAct/BioGRID/HPRD) [PMID 16189514, 25416956, 32296183]; HOXB9 (IntAct/BioGRID/HPRD) [PMID 16189514]; IFI30 (IntAct/BioGRID) [PMID 25416956]; IGSF8 (BioGRID) [PMID 21516116]; ILF3 (BioGRID/HPRD) [PMID 16189514]; KRT31 (IntAct/BioGRID) [PMID 32296183]; KRTAP1-1 (IntAct/BioGRID) [PMID 32296183]; KRTAP1-3 (IntAct/BioGRID) [PMID 32296183]; KRTAP10-1 (BioGRID) [PMID 25416956, 32296183]; KRTAP10-3 (BioGRID) [PMID 25416956]; KRTAP10-5 (IntAct/BioGRID) [PMID 25416956]; KRTAP10-8 (IntAct/BioGRID) [PMID 25416956, 32296183]; KRTAP10-9 (IntAct/BioGRID) [PMID 25416956, 32296183]; KRTAP19-2 (IntAct/BioGRID) [PMID 32296183]; KRTAP2-3 (BioGRID) [PMID 32296183]; KRTAP2-4 (IntAct/BioGRID) [PMID 32296183]; KRTAP26-1 (IntAct/BioGRID) [PMID 25416956]; KRTAP3-1 (IntAct/BioGRID) [PMID 32296183]; KRTAP3-2 (IntAct/BioGRID/HPRD) [PMID 16189514]; KRTAP5-1 (IntAct/BioGRID) [PMID 32296183]; KRTAP5-6 (IntAct/BioGRID) [PMID 25416956, 32296183]; KRTAP5-9 (IntAct/BioGRID) [PMID 25416956, 32296183]; KRTAP6-2 (IntAct/BioGRID) [PMID 32296183]; KRTAP9-2 (IntAct/BioGRID) [PMID 25416956, 32296183].
KRTAP4-12 interacts with KRTAP9-3 (IntAct/BioGRID) [PMID 32296183]; LCE1A (IntAct/BioGRID) [PMID 32296183]; LCE1B (IntAct/BioGRID) [PMID 25416956, 29892012, 32296183]; LCE1C (IntAct/BioGRID) [PMID 32296183]; LCE1D (IntAct/BioGRID) [PMID 32296183]; LCE1E (IntAct/BioGRID) [PMID 32296183]; LCE1F (IntAct/BioGRID) [PMID 32296183]; LCE2A (IntAct/BioGRID) [PMID 32296183]; LCE2B (IntAct/BioGRID) [PMID 32296183]; LCE2C (IntAct/BioGRID) [PMID 32296183]; LCE2D (IntAct/BioGRID) [PMID 25416956, 32296183]; LCE3A (IntAct/BioGRID) [PMID 32296183]; LCE3B (IntAct/BioGRID) [PMID 32296183]; LCE3C (IntAct/BioGRID) [PMID 32296183]; LCE3D (IntAct/BioGRID) [PMID 32296183]; LCE3E (IntAct/BioGRID) [PMID 25416956, 32296183]; LCE4A (IntAct/BioGRID) [PMID 25416956, 32296183]; LCE5A (IntAct/BioGRID) [PMID 32296183]; LELP1 (IntAct/BioGRID) [PMID 32296183]; LINGO1 (IntAct/BioGRID/HPRD) [PMID 16189514]; LNX1 (IntAct/BioGRID/HPRD) [PMID 16189514, 29892012]; MAPKBP1 (IntAct/BioGRID) [PMID 25416956, 32296183]; MEOX2 (IntAct/BioGRID/HPRD) [PMID 16189514, 32296183]; MRPL4 (IntAct/BioGRID/HPRD) [PMID 16189514]; NOTCH2NLA (IntAct/BioGRID) [PMID 25416956].
KRTAP4-12 interacts with NPDC1 (IntAct/BioGRID/HPRD) [PMID 16189514]; NUDT18 (IntAct/BioGRID/HPRD) [PMID 16189514]; NUFIP2 (IntAct/BioGRID) [PMID 25416956, 32296183]; OTX1 (IntAct/BioGRID/HPRD) [PMID 16189514, 25416956, 32296183]; PCSK5 (IntAct/BioGRID) [PMID 25416956]; PDAP1 (HPRD) [PMID 16189514]; PDGFRB (IntAct/BioGRID/HPRD) [PMID 16189514]; PFKL (IntAct/BioGRID/HPRD) [PMID 16189514]; PHLDA1 (IntAct/BioGRID/HPRD) [PMID 16189514]; PLSCR1 (IntAct/BioGRID/HPRD) [PMID 16189514]; PLSCR4 (IntAct/BioGRID/HPRD) [PMID 16189514]; PNKP (IntAct/BioGRID/HPRD) [PMID 16189514]; POU4F2 (IntAct/BioGRID) [PMID 32296183]; PRKAB2 (IntAct/BioGRID) [PMID 25416956]; PRKAG1 (IntAct/BioGRID) [PMID 32296183]; PRR13 (IntAct/BioGRID/HPRD) [PMID 16189514]; PTPMT1 (IntAct/BioGRID) [PMID 32296183]; QPRT (IntAct/BioGRID/HPRD) [PMID 16189514]; R3HDM2 (IntAct/BioGRID) [PMID 32296183]; RERE (IntAct/BioGRID/HPRD) [PMID 16713569]; RPS28 (IntAct/BioGRID/HPRD) [PMID 16189514]; SERINC3 (HPRD) [PMID 16189514]; SHFL (IntAct/BioGRID) [PMID 25416956, 32296183]; SLC25A10 (IntAct/BioGRID/HPRD) [PMID 16189514]; SLC25A6 (IntAct/BioGRID/HPRD) [PMID 16189514].
KRTAP4-12 interacts with SMCP (IntAct/BioGRID/HPRD) [PMID 16189514, 25416956, 32296183]; SPATA3 (BioGRID) [PMID 25416956]; SPG7 (IntAct/BioGRID/HPRD) [PMID 16189514]; SPRY1 (IntAct/BioGRID) [PMID 32296183]; SPRY2 (IntAct/BioGRID/HPRD) [PMID 16189514, 25416956]; TAP1 (IntAct/BioGRID/HPRD) [PMID 16189514]; TBC1D16 (BioGRID) [PMID 25416956]; TBC1D23 (IntAct/BioGRID) [PMID 25416956]; TGM1 (IntAct/BioGRID) [PMID 32296183]; THAP10 (IntAct/BioGRID/HPRD) [PMID 16189514]; THAP7 (IntAct/BioGRID/HPRD) [PMID 16189514]; TOP3B (IntAct/BioGRID/HPRD) [PMID 16189514, 31515488]; TXNDC5 (BioGRID) [PMID 25416956]; WARS2 (HPRD) [PMID 16189514]; ZBTB16 (IntAct/BioGRID/HPRD) [PMID 16189514]; ZNF165 (IntAct/BioGRID/HPRD) [PMID 16189514]; ZNF20 (IntAct/BioGRID) [PMID 25416956]; ZNF250 (IntAct/BioGRID/HPRD) [PMID 16189514]; ZNF408 (IntAct/BioGRID/HPRD) [PMID 16189514]; ZNF414 (IntAct/BioGRID) [PMID 32296183]; ZNF415 (IntAct/BioGRID) [PMID 25416956]; ZNF417 (IntAct/BioGRID/HPRD) [PMID 16189514]; ZNF426 (IntAct/BioGRID/HPRD) [PMID 16189514]; ZNF439 (IntAct/BioGRID/HPRD) [PMID 16189514]; ZNF440 (IntAct/BioGRID/HPRD) [PMID 16189514].
KRTAP4-12 interacts with ZNF497 (IntAct/BioGRID) [PMID 32296183]; ZNF581 (IntAct/BioGRID/HPRD) [PMID 16189514, 25416956]; ZNF638 (IntAct/BioGRID/HPRD) [PMID 16189514]; ZNF655 (IntAct/BioGRID/HPRD) [PMID 16189514]; ZNF696 (IntAct/BioGRID) [PMID 32296183]; ZNF764 (IntAct/BioGRID) [PMID 16189514]; ZNF837 (IntAct/BioGRID) [PMID 32296183]; ZSCAN26 (IntAct/BioGRID) [PMID 25416956].